Organism: Homo sapiens
Source: Alliance of Genome Resources disease annotations
Evidence codes: IEA electronic annotation; IEP expression pattern

Associated genes (4):
- ANGPT2 (angiopoietin 2): marker via orthology, IEA based on Angpt2 (Rno)
- APOD (apolipoprotein D): marker via orthology, IEA based on Apod (Rno)
- PDE5A (phosphodiesterase 5A): implicated via orthology, IEA based on Pde5a (Rno)
- TGFBR2 (transforming growth factor beta receptor 2): marker, IEP PMID:14718046

Disease: vasculogenic impotence
An impotence that is characterized by an inability to achieve and maintain an erection due to defects in the arterial blood flow to the penis or a defect in venous occlusive function allowing blood drainage from the erectile tissue.
Identifier: DOID:4762
Synonyms: arteriogenic impotence; Penile Venous Leakage; venogenic impotence
Parent terms: is a impotence
